Phenotype: crypts of Lieberkuhn abscesses
Species: Mus musculus
Database: Mouse Genome Informatics, Mammalian Phenotype annotations of single-gene genotypes
Description: an exudate collection associated with inflammation in the crypts of Lieberkuhn of the intestinal mucosa; often associated with ulcerative colitis
Identifier: MP:0000491
Synonyms: crypt abscesses
Parent terms: is a abnormal crypts of Lieberkuhn morphology

Genes whose perturbation gives this phenotype (10):
- Abcb1a (ATP-binding cassette, sub-family B member 1A): Abcb1a<tm1Bor>/Abcb1a<tm1Bor> PMID:9820555
- Cftr (CF transmembrane conductance regulator): Cftr<tm1Bay>/Cftr<tm1Bay> PMID:7505691
- Foxp3 (forkhead box P3): Foxp3<tm1Tch>/Y PMID:16275384
- Gfus (GDP-L-fucose synthase): Gfus<tm1Jbl>/Gfus<tm1Jbl> PMID:12186857
- Il2 (interleukin 2): Il2<tm1Hor>/Il2<tm1Hor> PMID:8402910
- Pik3cd (phosphatidylinositol-4,5-bisphosphate 3-kinase catalytic subunit delta): Pik3cd<tm1.1Bvan>/Pik3cd<tm1.1Bvan> PMID:12130661
- Rc3h1 (RING CCCH (C3H) domains 1): Rc3h1<san>/Rc3h1<san> PMID:23451046
- Tcra (T cell receptor alpha chain): Tcra<tm1Mom>/Tcra<tm1Mom> PMID:8104709
- Was (Wiskott-Aldrich syndrome): Was<tm1Sbs>/Was<tm1Sbs> PMID:9697838
- Wipf1 (WAS/WASL interacting protein family, member 1): Wipf1<tm1Geha>/Wipf1<tm1Geha> PMID:17086554
